Organism: Rattus norvegicus
Source: Reactome, Enrichment Map gene sets
Note: members projected from human orthologs

Genes (24):
- Acd (ACD, shelterin complex subunit and telomerase recruitment factor)
- ENSRNOG00000062927
- ENSRNOG00000066901
- H2ab2 (H2A.B variant histone 2)
- H2ac10 (H2A clustered histone 10)
- H2ac18 (H2A clustered histone 18)
- H2ac4 (H2A clustered histone 4)
- H2aj (H2A.J histone)
- H2ax (H2A.X variant histone)
- H2az2 (H2A.Z variant histone 2)
- H2bc1 (H2B clustered histone 1)
- H2bc12 (H2B clustered histone 12)
- H2bc27 (H2B clustered histone 27)
- H4c1 (H4 clustered histone 1)
- Hist1h2bc
- Hist1h2bo (histone cluster 1 H2B family member O)
- Hist1h2bq (histone cluster 1 H2B family member Q)
- Neil3 (nei-like DNA glycosylase 3)
- Ogg1 (8-oxoguanine DNA glycosylase)
- Pot1 (protection of telomeres 1)
- Terf1 (telomeric repeat binding factor 1)
- Terf2 (telomeric repeat binding factor 2)
- Terf2ip (TERF2 interacting protein)
- Tinf2 (TERF1 interacting nuclear factor 2)

Pathway: Recognition and association of DNA glycosylase with site containing an affected purine
Identifier: 10187043
